# interleukin-28 receptor complex (GO:0032002)

Organism: Homo sapiens
Source: miEAA, GO Annotations indirect mature

microRNAs (170):
hsa-miR-1470, hsa-miR-300, hsa-let-7d-5p, hsa-miR-1255b-5p, hsa-miR-3612, hsa-miR-485-3p, hsa-miR-3529-5p, hsa-miR-6088, hsa-miR-4499, hsa-miR-301b-3p, hsa-miR-205-3p, hsa-miR-6764-5p, hsa-miR-6882-5p, hsa-miR-6849-3p, hsa-miR-4533, hsa-miR-3173-3p, hsa-miR-130a-3p, hsa-miR-4531, hsa-miR-6771-3p, hsa-let-7c-5p, hsa-miR-3198, hsa-miR-4295, hsa-miR-4496, hsa-miR-2682-5p, hsa-miR-6758-5p,
hsa-miR-6857-5p, hsa-miR-3154, hsa-miR-1827, hsa-miR-3132, hsa-miR-548s, hsa-miR-6832-5p, hsa-miR-1915-3p, hsa-miR-224-3p, hsa-miR-7847-3p, hsa-miR-4537, hsa-miR-215-5p, hsa-miR-8082, hsa-miR-4638-5p, hsa-miR-455-3p, hsa-miR-204-3p, hsa-miR-140-5p, hsa-miR-519a-3p, hsa-miR-1304-3p, hsa-miR-4434, hsa-miR-129-5p, hsa-miR-619-5p, hsa-miR-5186, hsa-miR-575, hsa-miR-8089, hsa-miR-7703,
hsa-miR-4662b, hsa-miR-1277-3p, hsa-miR-539-3p, hsa-miR-6891-5p, hsa-miR-3190-5p, hsa-miR-449a, hsa-miR-6514-5p, hsa-miR-6890-3p, hsa-miR-6507-5p, hsa-miR-4476, hsa-miR-6506-5p, hsa-miR-98-5p, hsa-miR-449b-5p, hsa-miR-3116, hsa-miR-5591-5p, hsa-miR-3689d, hsa-miR-1976, hsa-miR-6879-3p, hsa-miR-6856-5p, hsa-let-7b-5p, hsa-miR-4534, hsa-miR-4450, hsa-miR-381-3p, hsa-miR-487a-5p, hsa-miR-1255a,
hsa-miR-3927-3p, hsa-miR-151a-3p, hsa-miR-210-5p, hsa-miR-6749-3p, hsa-miR-6887-3p, hsa-miR-5187-5p, hsa-miR-4650-3p, hsa-miR-6726-5p, hsa-miR-4647, hsa-miR-4284, hsa-miR-4458, hsa-miR-519c-3p, hsa-miR-6858-3p, hsa-let-7e-5p, hsa-miR-1289, hsa-miR-6804-5p, hsa-miR-3192-5p, hsa-miR-6755-5p, hsa-miR-4254, hsa-miR-4300, hsa-miR-4309, hsa-miR-508-3p, hsa-miR-4516, hsa-miR-6876-5p, hsa-miR-6516-5p,
hsa-miR-3666, hsa-miR-4524a-3p, hsa-miR-6090, hsa-miR-4770, hsa-miR-4314, hsa-let-7i-5p, hsa-miR-6741-3p, hsa-miR-4793-3p, hsa-miR-6827-3p, hsa-miR-650, hsa-miR-4684-5p, hsa-miR-4500, hsa-miR-920, hsa-miR-340-3p, hsa-miR-197-5p, hsa-miR-6827-5p, hsa-miR-1247-3p, hsa-miR-1236-3p, hsa-miR-3690, hsa-miR-548c-3p, hsa-miR-143-3p, hsa-miR-6831-5p, hsa-miR-4708-5p, hsa-miR-130b-3p, hsa-miR-660-3p,
hsa-miR-4662a-5p, hsa-miR-6086, hsa-miR-34c-5p, hsa-miR-377-5p, hsa-miR-5191, hsa-miR-4646-5p, hsa-miR-301a-3p, hsa-let-7g-5p, hsa-miR-519b-3p, hsa-miR-34b-5p, hsa-miR-5703, hsa-miR-6499-3p, hsa-miR-3613-3p, hsa-miR-4667-5p, hsa-miR-487b-5p, hsa-miR-449c-5p, hsa-miR-665, hsa-miR-6880-5p, hsa-miR-3658, hsa-miR-454-3p, hsa-miR-5193, hsa-miR-365b-3p, hsa-miR-1255b-2-3p, hsa-miR-4463, hsa-miR-4700-5p,
hsa-miR-365a-3p, hsa-let-7f-5p, hsa-miR-6851-5p, hsa-miR-4426, hsa-miR-522-3p, hsa-miR-106a-3p, hsa-miR-1252-5p, hsa-let-7a-5p, hsa-miR-34a-5p, hsa-miR-1307-3p, hsa-miR-4676-5p, hsa-miR-4294, hsa-miR-4749-3p, hsa-miR-3182, hsa-miR-4772-3p, hsa-miR-505-5p, hsa-miR-192-5p, hsa-miR-8055, hsa-miR-3926, hsa-miR-379-5p
